# ophthalmate biosynthesis

Organism: Homo sapiens
Source: Biocyc, Enrichment Map gene sets

Genes (4):
GCLC, GCLM, GOT1, GSS

Identifier: PWY-8043
